Organism: Danio rerio
Source: FishEnrichr library GO Biological Process 2018
Set type: genes annotated to a Gene Ontology biological process

Genes (14):
- oprk1 (opioid receptor, kappa 1)
- gpr84 (G protein-coupled receptor 84)
- glra4b (glycine receptor, alpha 4b)
- zgc:194202 (zgc:194202)
- cmklr2 (chemerin chemokine-like receptor 2)
- si:dkey-165n16
- LOC100005512 (leukotriene B4 receptor 1-like)
- uts2r1 (urotensin 2 receptor 1)
- LOC100535160
- si:dkey-33c3
- LOC571123
- cysltr1 (cysteinyl leukotriene receptor 1)
- si:dkey-42l23
- si:rp71-1c10

Set: oprd1a
